# PDA

Organism: Caenorhabditis elegans
Source: WormBase anatomy annotations

Neuron class of one motor neuron, process in dorsal cord, same as Y cell in hermaphrodite, Y.a in male.

Genes expressed here (31):
- ace-2 (Carboxylic ester hydrolase): WBPaper00006040; WBPaper00049020
- ace-3 (Carboxylic ester hydrolase): WBPaper00006040; WBPaper00031556; WBPaper00049020
- ace-4 (Carboxylic ester hydrolase): WBPaper00031556; WBPaper00049020
- ceh-6 (Homeobox protein ceh-6): WBPaper00060123 | enriched, WBPaper00061651; WBPaper00065841
- cho-1 (High-affinity choline transporter 1): WBPaper00049020 | enriched, WBPaper00061651; WBPaper00065841
- cog-1 (Homeobox domain-containing protein): WBPaper00031556; WBPaper00037659; WBPaper00060123 | enriched, WBPaper00061651; WBPaper00065841
- dop-2 (Dopamine receptor 2): WBPaper00006180
- egl-5 (Homeobox protein egl-5): WBPaper00003426; WBPaper00060123; WBPaper00062521 | enriched, WBPaper00065841
- exc-7 (RRM domain-containing protein): WBPaper00058767
- exp-1 (Gamma-aminobutyric acid receptor exp-1): WBPaper00031556; WBPaper00050572 | enriched, WBPaper00065841
- flp-12 (FMRF-Like Peptide): WBPaper00024197 | enriched, WBPaper00061651; WBPaper00065841
- flp-7 (TPMQRSSMVRF-amide 2): WBPaper00024197
- hst-3.1 (Sulfotransferase domain-containing protein): WBPaper00041895
- itr-1 (Inositol 1,4,5-trisphosphate receptor itr-1): WBPaper00003693; WBPaper00004568 | enriched, WBPaper00065841
- jmjd-3.1 (JmjC domain-containing protein;Lysine-specific demethylase jmjd-3.1): WBPaper00045660
- kvs-1 (BTB domain-containing protein): WBPaper00005801 | enriched, WBPaper00061651; WBPaper00065841
- lgc-35 (Gamma-aminobutyric acid receptor subunit beta): WBPaper00046442 | enriched, WBPaper00065841
- lin-29 (C2H2-type domain-containing protein;Zinc finger transcription factor lin-29): WBPaper00055982
- lin-41 (Protein lin-41): WBPaper00061922
- plr-1 (putative E3 ubiquitin-protein ligase plr-1): WBPaper00046126 | enriched, WBPaper00065841
- riok-1 (Serine/threonine-protein kinase RIO1): WBPaper00045385
- ser-2 (G-protein coupled receptors family 1 profile domain-containing protein;Tyramine receptor Ser-2): WBPaper00024620
- set-2 (Histone-lysine N-methyltransferase set-2): WBPaper00045660
- srx-3 (7TM GPCR serpentine receptor class x (Srx) domain-containing protein): WBPaper00053510
- unc-17 (Vesicular acetylcholine transporter unc-17): WBPaper00049020 | enriched, WBPaper00065841
- unc-3 (Transcription factor unc-3): WBPaper00049020 | enriched, WBPaper00061651; WBPaper00065841
- unc-8 (Degenerin unc-8): WBPaper00002646; WBPaper00060815
- unc-9 (Innexin;Innexin unc-9): WBPaper00034741
- wdr-5.1 (WD repeat-containing protein wdr-5.1): WBPaper00045660
- wrk-1 (Ig-like domain-containing protein): WBPaper00033047
- zag-1 (Zinc finger E-box-binding homeobox protein zag-1): WBPaper00055360; WBPaper00060123 | enriched, WBPaper00061651; WBPaper00065841

Genes expressed here: WBPaper00060123 (15):
ceh-100, zfh-2, ceh-21, ceh-58, ceh-89, ceh-41, ceh-18, ceh-38, ceh-39, ceh-82, ceh-44, ceh-30, ceh-74, ceh-88, ceh-48

Genes expressed here: enriched, WBPaper00061651 (40):
- aip-1 (AN1-type domain-containing protein)
- atg-2 (Autophagy-related protein 2)
- C09G1.4 (uncharacterized protein)
- C48D1.9 (VHS domain-containing protein)
- cal-4 (EF-hand domain-containing protein)
- ckk-1 (Calcium/calmodulin-dependent protein kinase kinase)
- dyn-1 (Dynamin)
- egl-10 (Regulator of G-protein signaling egl-10)
- egl-21 (Carboxypeptidase E)
- F28E10.1 (BZIP_Maf domain-containing protein;Flocculation protein FLO11-like;IF rod domain-containing protein;Muscle M-line assembly protein unc-89;Titin;Titin-like;Transposase)
- F43C9.2 (Calmodulin;EF-hand domain-containing protein)
- frm-1 (Moesin/ezrin/radixin homolog 1)
- gpd-2 (Glyceraldehyde-3-phosphate dehydrogenase 2)
- gsa-1 (Guanine nucleotide-binding protein G(s) subunit alpha)
- hrpa-2 (RRM domain-containing protein)
- hsp-70 (Heat shock protein 70)
- K02F2.5 (Conserved secreted protein)
- lim-9 (LIM domain protein;LIM zinc-binding domain-containing protein;Protein espinas)
- linc-11 (ncRNA)
- linc-25 (ncRNA)
- lit-1 (Serine/threonine kinase NLK)
- lntl-1 (LIN-24 (Twenty-four) Like)
- lron-3 (LRRCT domain-containing protein)
- pck-2 (Phosphoenolpyruvate carboxykinase)
- phac-1 (Phosphatase and actin regulator 2)
- pll-1 (Phosphoinositide phospholipase C)
- pnk-1 (Pantothenate kinase;pantothenate kinase)
- sbt-1 (Neuroendocrine protein 7B2)
- slc-17.1 (Sialin)
- sto-4 (Stomatin-4)
- T04A8.18 (F-box domain-containing protein)
- T28D6.5 (CUB domain-containing protein)
- tns-1 (Tensin homolog)
- ubh-1 (Ubiquitin carboxyl-terminal hydrolase)
- unc-1 (Band 7 domain-containing protein;Protein unc-1)
- unc-31 (Calcium-dependent secretion activator)
- unc-5 (Netrin receptor unc-5)
- unc-70 (Spectrin beta chain)
- unc-76 (MitMem_reg domain-containing protein;UNC-76)
- zyx-1 (Zyxin)

Genes expressed here: enriched, WBPaper00061651; WBPaper00065841 (64):
- madd-4 (Protein madd-4)
- nssp-37 (Neuropeptide-Like Protein)
- R12B2.8 (ORF6)
- cab-1 (Protein cab-1)
- gbb-2 (Gamma-aminobutyric acid type B receptor subunit 2)
- C06E7.2 (uncharacterized protein)
- C50D2.2 (Cationic amino acid transporter C-terminal domain-containing protein)
- gon-1 (A disintegrin and metalloproteinase with thrombospondin motifs gon-1;Peptidase M12B domain-containing protein)
- tsp-7 (Tetraspanin)
- unc-80 (Protein unc-80)
- F55D10.4 (G_PROTEIN_RECEP_F1_2 domain-containing protein)
- flp-5 (GAKFIRF-amide)
- cka-2 (Choline kinase A2)
- cal-8 (EF-hand domain-containing protein)
- R05D7.3 (Transmembrane protein 200C;uncharacterized protein)
- cle-1 (Collagen alpha-1(XVIII) chain;Endostatin domain-containing protein;Fibronectin type-III domain-containing protein)
- C05E11.3 (uncharacterized protein)
- vab-1 (Ephrin receptor 1)
- ida-1 (Receptor-type tyrosine-protein phosphatase-like ida-1)
- F55G11.1 (G-protein coupled receptors family 1 profile domain-containing protein)
- mab-9 (T-box protein 12)
- fnci-1 (FANCI helical domain-containing protein)
- twk-30 (Fibronectin type-III domain-containing protein)
- Y64G10A.7 (Multiple epidermal growth factor-like domains protein 6)
- lst-4 (PX domain-containing protein;Sorting nexin lst-4)
- cdc-5L (Cell division cycle 5-like protein)
- K07C11.7 (Calcineurin-like phosphoesterase domain-containing protein;UPF0046 protein K07C11.7)
- nssp-78 (Accessory protein 7b;Zf-C5HC2 domain-containing protein)
- seb-3 (G_PROTEIN_RECEP_F2_4 domain-containing protein)
- lgc-31 (Neur_chan_memb domain-containing protein;Neurotransmitter-gated ion-channel transmembrane domain-containing protein)
- nlp-13 (Neuropeptide-Like Protein)
- tag-68 (Mothers against decapentaplegic homolog)
- exc-9 (Cysteine-rich protein 1)
- clh-2 (Chloride channel protein)
- gst-42 (putative maleylacetoacetate isomerase)
- F57B7.2 (SCP domain-containing protein)
- T19C3.3 (uncharacterized protein)
- F23C8.13 (PDZ domain-containing protein)
- egl-3 (Neuroendocrine convertase 2)
- nlp-10 (Neuropeptide-Like Protein)
- plc-1 (1-phosphatidylinositol 4,5-bisphosphate phosphodiesterase epsilon-1;Phosphoinositide phospholipase C)
- flp-6 (QQDSEVEREMM)
- ZC581.3 (CPG4 domain-containing protein)
- odr-2 (Homolog of Odr-2 (Two);Protein quiver;Protein sleepless)
- F54C9.7 (uncharacterized protein)
- cdh-4 (Cadherin-4)
- F54G2.1 (BAI1-associated protein 3)
- nlf-1 (NCA Localization Factor)
- lron-5 (LRRCT domain-containing protein)
- glb-15 (Globin family profile domain-containing protein)
- fox-1 (Sex determination protein fox-1)
- ZK54.3 (MFS transporter)
- nssp-15 (uncharacterized protein)
- K09A9.6 (Aspartyl/asparaginy/proline hydroxylase domain-containing protein)
- gar-2 (G-protein coupled receptors family 1 profile domain-containing protein;Muscarinic acetylcholine receptor gar-2)
- amt-3 (Putative ammonium transporter 3)
- tni-1 (Troponin I 1)
- glb-3 (Globin domain-containing protein)
- nssp-60 (UPF0506 domain-containing protein)
- nssp-40 (Protein quiver)
- ckr-1 (G-protein coupled receptors family 1 profile domain-containing protein)
- cah-6 (Carbonic anhydrase)
- txt-13 (transcellular chaperone signaling (x)cross tissue)
- lec-3 (32 kDa beta-galactoside-binding lectin lec-3;Galectin;gaLECtin)

Genes expressed here: enriched, WBPaper00065841 (270):
acc-4, acp-5, acr-12, acr-19, acr-20, acr-24, acy-4, agr-1, AH9.6, anp-1, asic-1, asp-9, B0207.10, B0207.9, B0212.3, B0244.4, B0563.6, best-22, bnc-1, bus-6, C01C4.3, C02F5.10, C05A9.2, C05C12.6, C11E4.6,
C17D12.5, C18G1.1, C24A3.10, C24A8.5, C24D10.49, C24H12.2, C25A6.1, C26D10.6, C39F7.1, C40H5.2, C44H4.6, C45G9.15, C45G9.8, C46F2.1, C47E12.12, C50B8.5, C54G4.5, cah-3, cest-19, cha-1, ckr-2, clc-3, clec-142, clec-250, col-68,
cutl-16, cutl-19, cutl-23, cwn-1, cyts-1, D1053.2, D2007.2, del-1, dmsr-8, dop-1, dop-5, EGAP4.1, F08D12.12, F08F3.1, F09B9.5, F10C2.3, F13E9.11, F17C11.6, F20A1.2, F25B3.4, F25B3.5, F27E5.5, F31B12.3, F31B12.4, F32D1.3,
F36H9.7, F38G1.3, F44F4.3, F45E1.1, F46C8.3, F49F1.14, F52D10.4, F53A2.1, F53F8.6, F54E4.4, F54G2.2, F55C12.4, F55C5.6, F59A6.2, F59A7.14, fbxb-67, flp-18, flp-20, flp-27, flp-4, fmi-1, frpr-13, frpr-16, frpr-17, frpr-4,
frpr-7, gab-1, gbb-1, glb-21, glb-22, glb-30, glb-32, glna-3, glr-4, gmap-2, gnrr-1, gnrr-2, gnrr-3, gopc-1, gst-35, gtnt-51, H43I07.4, hhat-1, hlh-17, hot-2, hot-6, hot-7, iglr-1, insc-1, K01A11.1,
K03A1.4, K05F6.4, K07D4.4, K08H2.10, K09F6.10, K09F6.15, K09F6.9, K10C9.1, K10D6.4, kcnl-1, kel-8, lgc-37, lgc-38, lgc-4, lgc-57, lge-1, linc-113, M01E5.1, mab-5, mans-2, mbr-1, mctp-1, mec-1, mfsd-8.5, mig-13,
ncx-2, nep-26, nlg-1, nlp-11, nlp-21, nlp-58, nlp-59, nlp-6, nlp-69, nlp-71, nlp-9, npr-1, npr-16, npr-19, npr-29, npr-37, npr-5, npr-7, nssp-10, nssp-11, nssp-20, nssp-51, nssp-66, nssp-8, oac-59,
ocam-1, oig-4, oig-5, pfas-1, pghm-1, poml-2, R07E4.1, R10D12.10, R13H4.6, rhgf-1, rhgf-3, rskd-1, sdz-26, ser-6, shw-3, slo-2, smp-1, snf-11, snt-5, sod-4, spe-9, sprp-4, sprr-2, sptf-2, sra-33,
sra-36, srab-26, srb-17, srf-2, srh-276, sto-6, syg-2, T05H10.8, T08G5.13, T13H5.1, T19D12.9, T19D2.3, T21C9.11, T23G4.2, tag-180, tag-89, talp-3, tig-2, tlp-1, tmc-1, trp-1, tsp-20, ttr-52, twk-17, twk-35,
twk-39, twk-40, twk-43, twk-46, twk-48, twk-49, twk-7, ugt-47, unc-4, unc-49, unc-53, unc-55, unc-58, unc-77, W05H12.1, Y105E8A.36, Y119C1B.3, Y17D7C.9, Y22D7AL.16, Y22D7AR.3, Y38H6A.5, Y46D2A.1, Y46D2A.3, Y47A7.2, Y47D7A.2,
Y51H7BR.4, Y53F4B.12, Y53F4B.51, Y54G2A.16, Y55B1BR.6, Y57G11C.41, Y66C5A.1, Y72A10A.1, Y73B6BL.270, Y76B12C.9, ZC155.2, ZC374.2, ZK1067.4, ZK185.2, ZK622.5, ZK673.11, ZK721.3, ZK757.1, ZK849.1, ztf-26

Identifier: WBbt:0004386
Parent terms: is a motor neuron; is a preanal ganglion neuron
